Organism: Homo sapiens
Source: Harmonizome dataset GAD Gene-Disease Associations
Set type: disease
Association: gene-disease associations curated from genetic association studies
Measurement: genetic association by data aggregation from genome-wide association and other genetic association studies

Genes (21):
- CCL2 (C-C motif chemokine ligand 2)
- CD14 (CD14 molecule)
- CD209 (CD209 molecule)
- CLEC4G (C-type lectin domain family 4 member G)
- CLEC4M (C-type lectin domain family 4 member M)
- CXCL10 (C-X-C motif chemokine ligand 10)
- CXCL5 (C-X-C motif chemokine ligand 5)
- CXCL9 (C-X-C motif chemokine ligand 9)
- FCER2 (Fc epsilon receptor II)
- HLA-A (major histocompatibility complex, class I, A)
- HLA-B (major histocompatibility complex, class I, B)
- HLA-DQA1 (major histocompatibility complex, class II, DQ alpha 1)
- HLA-DRB1 (major histocompatibility complex, class II, DR beta 1)
- ICAM3 (intercellular adhesion molecule 3)
- IFNG (interferon gamma)
- IL10 (interleukin 10)
- IL12RB1 (interleukin 12 receptor subunit beta 1)
- MBL2 (mannose binding lectin 2)
- MX1 (MX dynamin like GTPase 1)
- OAS1 (2'-5'-oligoadenylate synthetase 1)
- TNF (tumor necrosis factor)

Gene set: severe acute respiratory syndrome
A coronavirus infectious disease and is_a respiratory system infectious disease that results_in infection located_in respiratory tract, has_agent SARS coronavirus (SARS-CoV), which is transmitted_by droplet spread of respiratory secretions, transmitted_by ingestion of contaminated food, or transmitted_by fomites. The infection has_symptom fever, has_symptom headache, has_symptom body aches, has_symptom dry cough, and has_symptom hypoxia.. Severe acute respiratory syndrome is a respiratory tract infection described as a severe respiratory illness that is transmitted especially by contact with infectious material (as respiratory droplets or body fluids), is caused by a single-stranded RNA virus of the genus Coronavirus (SARS-CoV), is characterized by fever, headache, body aches, a dry cough, and hypoxia and usually by pneumonia.|A respiratory system infectious disease and is_a coronavirus infectious disease that results_in infection located_in respiratory tract, has_agent SARS coronavirus (SARS-CoV), which is transmitted_by droplet spread of respiratory secretions, transmitted_by ingestion of contaminated food, or transmitted_by fomites. The infection has_symptom fever, has_symptom headache, has_symptom body aches, has_symptom dry cough, and has_symptom hypoxia.|A viral disorder characterized by high FEVER, dry COUGH, shortness of breath (DYSPNEA) or breathing difficulties, and atypical PNEUMONIA. A virus in the genus CORONAVIRUS is the suspected agent.|A respiratory system infectious disease that is a severe respiratory illness characterized by fever, headache, body aches, a dry cough, and hypoxia and pneumonia caused by a single-stranded RNA virus of the genus SARS coronavirus (SARS-CoV). (Experimental Factor Ontology, EFO_0000694)
